Organism: Drosophila melanogaster
Source: Gene Ontology annotations
Aspect: biological process
Evidence codes: IMP mutant phenotype

Genes annotated directly (7):
- ninaC (neither inactivation nor afterpotential C): involved in, IMP PMID:8335687
- Xport-A (exit protein of rhodopsin and TRP A): involved in, IMP PMID:22099462; IMP PMID:26456832
- ninaG (ninaG): involved in, IMP (has input ninaE) PMID:15640158
- PIP82 (PIP82): involved in, IMP PMID:32579558
- Synd (Syndapin): involved in, IMP PMID:31371377
- Moe (Moesin): involved in, IMP PMID:31371377
- Xport-B (exit protein of rhodopsin and TRP B): involved in, IMP PMID:26456832

GO term: protein localization to rhabdomere
A process in which a protein is transported to, or maintained in, a location within a rhabdomere.
Identifier: GO:1990146
Parent terms: is a intracellular protein localization
